Organism: Mus musculus
Source: Mouse Genome Informatics, Mammalian Phenotype annotations of single-gene genotypes

Genes whose perturbation gives this phenotype (1):
- Fgfr1 (fibroblast growth factor receptor 1): Fgfr1<tm1Jrt>/Fgfr1<tm1Jrt> PMID:8001822

Further genes annotated to more specific terms (2):
Dync2li1, Ppp1r35

Phenotype: abnormal notochordal process morphology
any structural anomaly of the midline cellular cord formed from the migration of mesenchymal cells from the primitive knot; the notochordal process is a mesodermal hollow tube structure that grows cranially between the ectoderm and the endoderm until it reaches the prechordal plate
Identifier: MP:0030537
Parent terms: is a abnormal chordamesoderm morphology
Child terms with annotated genes: abnormal notochordal plate morphology (2)
